MPO Gene-Phenotype Associations
Organism: Mus musculus (genes given as human orthologs)
Source: Harmonizome
observed phenotypes of transgenic mice collected from mouse phenotyping studies

RDH10, RXRA (decreased ventral retina size; decreasd size of the ventral portion of the retina (Mammalian Phenotype Ontology, MP_0010707))
AIFM1 (increased peroxidase activity; increased ability to catalyze the reaction: donor + hydrogen peroxide = oxidized donor + 2 H2O (Mammalian Phenotype Ontology, MP_0012582))
AKT1, ALKBH1, CSF2, DLK1, PTP4A2 (decreased trophoblast glycogen cell number; reduced number of the glycogen-accumulating trophoblast cells that arise in the junctional zone of the placenta (Mammalian Phenotype Ontology, MP_0012109))
AGTR2, MYCBP2, NRP2, SEMA3F (abnormal habenula morphology; any structural anomaly in the group of nuclei that makes up the small eminence on the dorsomedial surface of the thalamus, just in front of the dorsal commissure on the lateral edge of the habenular trigone (Mammalian Phenotype Ontology, MP_0004082))
ADAM17, EFNB2, NTRK3, SMAD6 (enlarged pulmonary valve; an increase in the total area occupied by the pulmonary valve (Mammalian Phenotype Ontology, MP_0010600))
ARCN1, GATA3 (abnormal hair shaft melanin granule distribution; disruption in the regular arrangement of pigment polymers in the hair shaft (Mammalian Phenotype Ontology, MP_0008733))
CDKN1A, EDA, SOX18, TGM3 (decreased zigzag hair amount; reduced number of the truncal hairs that have two or more sharp bends with diameter constrictions at the bends, and contain one air cell in the medulla (Mammalian Phenotype Ontology, MP_0008538))
ACP2, BCAT2, C8orf44-SGK3, PPP1R13L (thin hair shaft; the average diameter of coat hair is less than the average diameter of hair from normal individuals (Mammalian Phenotype Ontology, MP_0009351))
BCL2, CD151, COL4A5 (renal glomerular synechia; presence of adhesions (synechiae) between the Bowman's capsule and the glomerular tuft; may develop when areas of glomerular capillary basement membrane denuded of visceral epithelial cells come in contact with the parietal epithelium of Bowman's capsule (Mammalian Phenotype Ontology, MP_0011483))
FGFR3, FOXC1, MEF2C, NSD2 (failure of sternum ossification; failure to initiate or a block in the process of the formation of the sternum bone by the replacement of cartilage tissue with mineralized bone (Mammalian Phenotype Ontology, MP_0008278))
FOLR1 (delayed rostral neuropore closure; a delay in the fusion of the cephalic neural folds (Mammalian Phenotype Ontology, MP_0012708))
ALDH1A3, OTX1, RXRA (absent harderian gland; absence of the sebaceous gland located behind the eyeball that excretes fluid that facilitates movement of the nictitating membrane (Mammalian Phenotype Ontology, MP_0008881))
RFX4, RND3, SPTAN1 (cerebral aqueductal stenosis)
BATF, CD84, ICOS, IL21R, RNF128, SH2D1A (abnormal interleukin-21 secretion; anomaly in the production or release of a pleiotropic cytokine that regulates immunoglobulin production, plasma cell and Th17 T cell differentiation, CD8+ T cell expansion, and inhibits antigen presentation by dendritic cells (Mammalian Phenotype Ontology, MP_0009056))
BIN1 (diffuse z lines; widely spread cross-striation bisecting the I band of striated muscle myofibrils and serving as the anchoring point of actin filaments at either end of the sarcomere (Mammalian Phenotype Ontology, MP_0004093))
ARSG (abnormal thalamus neuron morphology; any structural anomaly of the impulse-conducting cells in the thalamus or its parts, a midline paired symmetrical structure between the cerebral cortex and midbrain within the brain that controls the flow of information to the cortex (Mammalian Phenotype Ontology, MP_0010369))
PAX2 (abnormal kidney lobule morphology; any structural anomaly of the portion of a renal lobe consisting of nephrons grouped around a single medullary ray and draining into a single collecting duct; human kidneys have multilobular, multipapillary architecture while mice and rats have unilobular, unipapillary kidneys (Mammalian Phenotype Ontology, MP_0011382))
ASCL1, EBF2, PHOX2B (impaired neuron differentiation; decreased production of or inability to produce the mature cells of the nervous system that receive, conduct, and transmit impulses (Mammalian Phenotype Ontology, MP_0011827))
CHD7, POU3F4, TNFRSF11B (abnormal stapes footplate morphology; any structural anomaly in the flat portion of the stapes that fits in the oval window (Mammalian Phenotype Ontology, MP_0004290))
GLI3, ZFPM2 (abnormal right lung middle lobe morphology)
ALDH1A3, APAF1, CCN2, GSC, NIPBL, ZEB1 (abnormal ethmoidal bone morphology; any structural anomaly of the midline facial bone that encloses the nasal cavity (Mammalian Phenotype Ontology, MP_0000100))
MUC19, NKX2-3, PRDM16, RXRA, SEC23B, TK1 (abnormal sublingual gland morphology; any structural anomaly of the small mucin-producing salivary glands in the floor of the mouth beneath the tongue, anterior to the submandibular gland (Mammalian Phenotype Ontology, MP_0004035))
ZNF423 (abnormal cerebellum lateral hemisphere morphology; any structural anomaly of the most lateral paired regions of the cerebellum; the lateral zone receives input from the parietal cortex via pontocerebellar mossy fibers regarding the location and position of the body and integrates input signals with indications of muscle activity (Mammalian Phenotype Ontology, MP_0009965))
ARHGDIA, GPR4, PDGFB (mesangial cell hypoplasia; decreased number of the phagocytic cells in the capillary tuft of the renal glomerulus, interposed between endothelial cells and the basement membrane in the central or stalk region of the tuft (Mammalian Phenotype Ontology, MP_0011428))
EDAR, SOX2 (absent anterior lingual gland; absence of the small glands located near the apex of the tongue on either side of the frenulum (Mammalian Phenotype Ontology, MP_0009534))
IL10, LIG4, POLE, TGFB1 (increased colon adenocarcinoma incidence)
ADM, GCM1, LLGL2, MYH9 (abnormal placenta fetal blood space morphology; any structural anomaly of the spaces of the placenta occupied by fetal blood, primarily within the fetal labyrinth villi (Mammalian Phenotype Ontology, MP_0011526))
PLK3, PSMB9, TP53, TSC1 (increased leiomyosarcoma incidence; greater than the expected number of a malignant tumor derived from smooth (nonstriated) muscle, occurring in a specific population in a given time period (Mammalian Phenotype Ontology, MP_0002035))
ADM, PAM (umbilical vein stenosis; abnormal constriction or narrowing of the unpaired umbilical vein that carries oxygenated, nutrient-rich blood from the placenta to the fetus (Mammalian Phenotype Ontology, MP_0012303))
MN1, TCOF1 (temporal bone hypoplasia; underdevelopment or reduced size, usually due to a reduced number of cells, in the large, irregular bone located at the base and side of the skull (Mammalian Phenotype Ontology, MP_0004424))
